# intermediate part of r6B

Organism: Mus musculus
Source: Enrichr library Allen Brain Atlas
Set type: genes expressed above or below the brain average in a brain structure
Resource: http://www.brain-map.org/

Up-regulated or higher (301):
Aarsd1, Abhd10, Abraxas2, Acad8, Acadm, Acbd3, Actr5, Agbl2, Agpat3, Agr2, Agr3, Aicda, Aif1, Aldh1a3, Alx1, Ankrd44, Anxa2, Apob, Apobr, Armcx5, Arpc1b, Asb5, Awat1, Banf2, Barx2,
Bend3, Bhmt2, Bnipl, Bpifb1, Bpifb4, Brca2, Btnl9, C10ORF62, C12ORF65, C14ORF2, C19ORF18, C1ORF68, C4ORF19, C4ORF51, C9ORF85, C9ORF9, Capza3, Casp8ap2, Cast, Ccdc125, Ccdc8, Ccs, Cda, Cenpq, Cfap68,
Chrnb3, CHST6, Cideb, Ckap2l, Clrn3, Ccr4, Cog8, Colec11, Cpxm1, Crbn, Ctf1, Ctrc, Ctrl, Cyp7a1, Cyth2, Dck, Ddb2, Depdc7, Derl3, Dis3l, Dmp1, Dnaaf19, Dnajc5b, Dnase1, Dsc2,
Dus4l, Dytn, Edil3, Egf, Eif4a3, Eif4ebp3, Elf4, Emilin3, Ephb4, ERVFRD-1, Etfdh, Fam170b, Fan1, Fbxl7, Fbxo17, Fcho2, Fggy, Foxa3, Frg1, Frs3, Gab1, Galc, Galnt1, Galntl5, Gbx2,
Ggct, Gjb3, Glod5, Gphb5, Gpr82, Gramd2b, Gsx2, Gtse1, H3c8, Ppox, Hdac10, Herc6, Hmgb4, Hmox1, Hmx1, Hoxd10, Hpx, Hspa12b, Igf1, Il1b, Il22ra1, Il4i1, Impg1, Inhbe, Ints4,
Ip6k3, Irak1bp1, Irak3, Irgm1, Itpr3, Jpt2, Kat5, Katna1, Kcnmb2, Kcp, Kctd5, KIAA0391, KIAA1324L, Kiss1, Klhl15, Klhl25, Klhl8, Lcn9, Lcorl, Lipi, Lmod2, LOC100505478, LOC730159, Lrp2, Lrrc27,
Ly6g6d, Mast4, Mcam, Mcm3, Med18, Mill2, Mindy1, Mitf, Mki67, Mospd3, Mrgpre, Msgn1, Msh5, Msto1, Myh7, Nacc1, Ndst2, Ndufaf2, Nhlh1, Nmrk1, Nod2, Nodal, Npc1l1, Nxph2, Oasl2,
Ocm, Olig3, Or10j5, Or1d2, Otop1, Patl2, Pcdhb1, Pcdhga2, Pcnx3, Pdzd7, Pgghg, Pheta2, Phospho2, Phox2a, Pin4, Pkd2l1, Pknox1, Plac8, Plekhm1, Plin4, Plxna3, Popdc2, Pot1a, Ppp1r27, Ppy,
Prodh2, Prpf3, Prpsap1, Prr9, Prrg4, Prss37, Psapl1, Psma8, Tns1, Pycr2, Pyy, Qprt, Rasgrp3, Rbbp5, Rbm4b, Rel, Rfx6, Rhag, Rnf222, Rpp40, Rtl3, Samd15, Saxo1, Scaper, Scn7a,
Scpep1, Setbp1, Sfrp4, Sgpp1, Shq1, SIGLEC8, Slamf1, Slc12a3, Slc15a3, Slc16a12, Slc1a7, Slc25a47, Slc35f2, Slc38a4, Smpdl3b, Sncg, Sox13, Spaca7, Spint4, Spn, Spryd4, St8sia4, Stx17, Syce2, Taar5,
Taf7l, Tarm1, Tas2r138, TAS2R4, Tbx15, Tbx21, Tcea3, Tex13b, Tfpi, Thumpd2, Tjp3, Tmc4, Tmem17, Tmem171, Tmem192, Tmem54, Tmprss7, Tnfrsf14, Tnni3k, Top3a, Traf3, Traf7, Trat1, Trim36, Trpm6,
Trpv1, Tshb, Tshr, Ttbk1, Ucp3, Umodl1, Upk1b, Usp40, Usp42, VN1R4, Wbp2nl, Wnt4, Wt1, Xpnpep2, Yipf2, Zbtb6, Zcchc17, Zcwpw1, Zfp3, Zfp341, Zfp503, Zfx, ZNF189, ZNF208, ZNF471,
Znrd2

Down-regulated or lower (300):
Abca9, Acot4, Adsl, Agbl5, Agpat1, Mak, Alpl, Ambp, Amotl2, Ankrd45, Anpep, Areg, Arhgap29, Arhgap45, Arhgef26, Arl13b, Armc3, Atn1, Atp6v1e2, Bhlhe23, C10ORF54, C11ORF68, C16ORF91, C16ORF96, C1ORF111,
C1ORF189, C1qa, C1qtnf3, C2cd2l, C2ORF70, C4ORF29, C6ORF201, C7ORF25, C9ORF78, Cabp5, Cacna1g, Camk2a, Capn13, Casp6, Cbr4, Ccdc57, Ccdc60, Ccdc68, Ccdc82, Ccl24, Ccnb3, Cd200r1l, Cd38, Cd44, Cd47,
Cd68, Cdc42bpa, Celf2, Cenpe, Cenpk, Chrna10, Chtf8, Cib4, Cilk1, Cnfn, Commd7, Csf1r, Ctsz, Dcaf1, Dcaf12, Dclre1b, Ddx39b, Ddx5, Disp3, Dlk2, Dnaaf4, Dtx3, Dtx4, Ednrb, Eef2kmt,
Egfr, Eif2ak1, Eif4b, Emilin1, Epyc, Eya1, FAHD2B, Fam133b, Fbxl14, Fbxo22, Fhip1b, Figla, Foxi3, Frat2, Gal3st3, Gata5, Gins2, Gjd3, Gkn2, Glra3, Gnb4, Gpbp1, Gpr162, Gprc5a, Grap,
Gstcd, H2ac15, H2az2, Hacl2, Hdhd5, Hdx, Hmg20a, Hmgn1, Hr, Icam4, Igfbp5, Il17b, Il17ra, Il23a, Il36g, Insrr, Kcnip3, Kcnk16, Kcnk18, Kctd11, Kctd13, Kdm3a, Kif11, Klhl7, Krt18,
Krt20, Ky, Lamb1, Lancl1, Laptm5, Lgals3, Lman1, Lonrf3, Loxl1, Lrrc52, Lsm11, Ltbp4, Ly6d, Man2c1, Map3k15, Matcap1, Mc2r, Med12l, Mei1, Mertk, Metap2, Mgat5b, Mgst1, Mmd, Mmrn1,
Moxd1, Mpp3, Mpv17l2, Mrc1, Mri1, Mtfr1, Myo1b, Myo3a, Myom1, Narf, Ndufb11, Nedd4l, Nid2, Nkd1, Nnat, Noc4l, Npr1, Ntn1, Ntrk1, Nup50, Nup88, Nwd1, Nxph3, Olah, Olfml3,
Opn4, Or1l8, Or1q1, Or4e2, Or51b6, Osbp2, Parp2, Pcdhga5, Pcdhgb5, Pcgf2, Pck1, Pdxp, Pdzrn4, Per2, Pgpep1, Pik3r6, Pirb, Pitx2, Pla2g3, Plagl1, Plcl2, Plcxd3, Plec, Plek, Plekha2,
Plxnb2, Pnpla1, Polr2d, Prkd1, Prkg1, Prr11, Prr3, Ptpn7, Ptprc, Ptprz1, Qrfpr, Rap1b, Rasd2, Rassf10, Rdh16, Rfc5, Rfx4, Rnf5, Rsph4a, Runx2, S100a8, Sap30bp, Sash1, Saxo6, Sdc3,
Sec61a1, Sema3f, Sema4c, Shisa7, Sirt6, Slc13a2, Slc17a9, Slc1a3, Slc38a11, Slc52a2, Slc7a11, Smarca1, Snai2, Snx15, Sobp, Sox14, Spag16, Spon1, Sqor, Srgap1, St14, St8sia2, Stxbp2, Sugp2, Sult6b1,
Svbp, Synpr, Syt1, Syt6, Tbc1d16, Tcap, Tcea1, Tcp11l2, Polk, Tent5b, Tm4sf1, Tmc8, Tmem129, Tmem196, Tnfrsf13c, Tpsg1, Trank1, Trim40, Trpa1, Ttc13, Ttyh1, Txn2, Txndc12, Unc5c, Usp26,
Usp51, Ust, Utp23, Vamp7, Vegfa, Vps45, Wdr83, Xrcc1, Xrcc4, Zbtb8a, Zcchc24, Zdhhc6, Zfp14, Zfp207, Zfp335, Zfp467, Zfp523, Zfp551, Zfp629, Zfp92, Zmat1, Zmynd11, ZNF606, ZNF91, Zp2
